increased transcription during glucose starvation
Schizosaccharomyces pombe, PomBase single-locus phenotype annotations

A cellular process phenotype in which transcription occurs to a greater extent than normal when the cell is subject to glucose starvation. All genes, or a specific subset of genes, may be affected.

Identifier: FYPO:0002878
Synonyms: increased transcription during cellular response to glucose starvation; increased transcription during glucose depletion; increased transcription during glucose deprivation; increased transcription in response to glucose starvation
Parent terms: is a increased transcription; is a abnormal transcription during glucose starvation

Genes whose perturbation gives this phenotype (4):
- lkh1 (dual-specificity): lkh1delta (deletion, transcript expression level) PMID:20200159
- trx2 (thioredoxin Trx2): trx2delta (deletion, reporter gene assay) PMID:24155978
- tup11 (transcriptional corepressor Tup11): tup11delta (deletion, transcript expression level) PMID:20200159
- tup12 (transcriptional corepressor Tup12): tup12delta (deletion, transcript expression level) PMID:20200159
